Organism: Rattus norvegicus
Source: Gene Ontology annotations
Aspect: biological process
Evidence codes: IBA biological aspect of ancestor; IDA direct assay; IEA electronic annotation; ISO sequence orthology; ISS sequence or structural similarity

Genes annotated directly (8):
- Dot1l (DOT1 like histone lysine methyltransferase): involved in, ISO
- Egf (epidermal growth factor): involved in, ISS; ISO
- Ephb2 (Eph receptor B2): involved in, IDA PMID:33722292
- Hes1 (hes family bHLH transcription factor 1): involved in, ISS; IEA; ISO
- Ifnar1 (interferon alpha and beta receptor subunit 1): involved in, IEA
- Mst1 (macrophage stimulating 1): acts upstream of or within, ISO | involved in, IBA
- Pigu (phosphatidylinositol glycan anchor biosynthesis, class U): involved in, IEA; ISO
- Rac1 (Rac family small GTPase 1): involved in, ISO

Genes annotated directly: acts upstream of or within, ISO (4):
- Prl (prolactin)
- Il9 (interleukin 9)
- Socs1 (suppressor of cytokine signaling 1)
- Elp2 (elongator acetyltransferase complex subunit 2)

Further genes annotated to more specific terms (86):
- Il5 (interleukin 5)
- Ptprc (protein tyrosine phosphatase, receptor type, C)
- Prl8a4 (prolactin family 8, subfamily A, member 4)
- Lep (leptin)
- Il10rb (interleukin 10 receptor subunit beta)
- Tbx1 (T-box transcription factor 1)
- Ep300 (EP300 lysine acetyltransferase)
- Stra6
- Il12b (interleukin 12B)
- Il12rb1 (interleukin 12 receptor subunit beta 1)
- Hmga2 (high mobility group AT-hook 2)
- Sh2b3 (SH2B adaptor protein 3)
- Il4 (interleukin 4)
- Agap2 (ArfGAP with GTPase domain, ankyrin repeat and PH domain 2)
- Prl8a5 (prolactin family 8, subfamily A, member 5)
- Ifne (interferon, epsilon)
- Prl7a3 (prolactin family 7, subfamily A, member 3)
- Prl3b1 (prolactin family 3, subfamily B, member 1)
- Prl8a7 (prolactin family 8, subfamily A, member 7)
- Usp1 (ubiquitin specific peptidase 1)
- Cxcl6 (C-X-C motif chemokine ligand 6)
- Il10ra (interleukin 10 receptor subunit alpha)
- Cish (cytokine inducible SH2-containing protein)
- Sac3d1 (SAC3 domain containing 1)
- Prl2a1 (prolactin family 2, subfamily A, member 1)
- Wdr48 (WD repeat domain 48)
- Prl6a1 (prolactin family 6, subfamily A, member 1)
- Prl7d1 (prolactin family 7, subfamily D, member 1)
- Hes5 (hes family bHLH transcription factor 5)
- Vhl (von Hippel-Lindau tumor suppressor)
- Cyp1b1 (cytochrome P450, family 1, subfamily b, polypeptide 1)
- Ifnl1 (interferon, lambda 1)
- Prl7b1 (prolactin family 7, subfamily B, member 1)
- Mir9-2 (microRNA 9-2)
- Notch1 (notch receptor 1)
- Mir9-3 (microRNA 9-3)
- Dab1 (DAB adaptor protein 1)
- Ptprd (protein tyrosine phosphatase, receptor type, D)
- Pias2 (protein inhibitor of activated STAT, 2)
- Il7r (interleukin 7 receptor)
- Prl2b1 (prolactin family 2, subfamily B, member 1)
- Neurod1 (neuronal differentiation 1)
- Cntf (ciliary neurotrophic factor)
- Akr1b1 (aldo-keto reductase family 1 member B1)
- Tlr2 (toll-like receptor 2)
- Il12rb2 (interleukin 12 receptor subunit beta 2)
- Il10 (interleukin 10)
- Prl3c1 (prolactin family 3, subfamily C, member 1)
- Cpap (centrosome assembly and centriole elongation protein)
- Mir221 (microRNA 221)
- Crlf3 (cytokine receptor-like factor 3)
- F2r (coagulation factor II (thrombin) receptor)
- Kit (KIT proto-oncogene receptor tyrosine kinase)
- Calm2 (calmodulin 2)
- Jak2 (Janus kinase 2)
- Il23a (interleukin 23 subunit alpha)
- Ghr (growth hormone receptor)
- Adipor1 (adiponectin receptor 1)
- Prl3d4 (prolactin family 3, subfamily D, member 4)
- Ptpn2 (protein tyrosine phosphatase, non-receptor type 2)
- Prl5a1 (prolactin family 5, subfamily A, member 1)
- Pias4 (protein inhibitor of activated STAT, 4)
- Nf2 (NF2, moesin-ezrin-radixin like (MERLIN) tumor suppressor)
- Pias1 (protein inhibitor of activated STAT, 1)
- Mir146a (microRNA 146a)
- Socs2 (suppressor of cytokine signaling 2)
- Pias3 (protein inhibitor of activated STAT, 3)
- Camk2a (calcium/calmodulin-dependent protein kinase II alpha)
- Prl8a9 (prolactin family 8, subfamily A, member 9)
- Leprot (leptin receptor overlapping transcript)
- Socs3 (suppressor of cytokine signaling 3)
- Il6 (interleukin 6)
- Mir9-1 (microRNA 9-1)
- Calm3 (calmodulin 3)
- Gbp7 (guanylate binding protein 7)
- Hgs (hepatocyte growth factor-regulated tyrosine kinase substrate)
- Calm1 (calmodulin 1)
- Erbb4 (erb-b2 receptor tyrosine kinase 4)
- Prl3d1l1 (prolactin family 3, subfamily D, member 1 like 1)
- Prl4a1 (prolactin family 4, subfamily A, member 1)
- Il12a (interleukin 12A)
- Prl7c1 (prolactin family 7, subfamily c, member 1)
- Il23r (interleukin 23 receptor)
- Gh1 (growth hormone 1)
- Cav1 (caveolin 1)
- Bcl3 (BCL3, transcription coactivator)

GO term: regulation of receptor signaling pathway via JAK-STAT
Any process that modulates the frequency, rate or extent of receptor signaling via JAK-STAT.
Identifier: GO:0046425
Parent terms: is a regulation of receptor signaling pathway via STAT
Regulates: regulates cell surface receptor signaling pathway via JAK-STAT
Child terms with annotated genes: negative regulation of receptor signaling pathway via JAK-STAT (29); positive regulation of receptor signaling pathway via JAK-STAT (61)
